Set: abnormality of the pulmonary veins
Species: Homo sapiens
Database: Harmonizome dataset HPO Gene-Disease Associations
Description: An abnormality of the pulmonary veins. (Human Phenotype Ontology, HP_0011718)
Link: http://compbio.charite.de/hpoweb/showterm?id=HP:0011718
Set type: phenotype
Association: gene-phenotype associations by mapping disease genes to disease phenotypes
Measurement: association by data aggregation

Genes (9):
DHCR24, DLL3, FOXF1, GDF1, HES7, LFNG, MESP2, TBX5, WT1
